Organism: Danio rerio
Source: ZFIN single-gene phenotypes, by affected structure or process
Aspect: biological process

Genes whose perturbation gives this phenotype (11):
- ccn2a (cellular communication network factor 2a): (decreased occurrence) ha01Tg + MO3-ccn2a ZDB-PUB-141015-1; (decreased occurrence) ha01Tg; ncv11Tg + MO3-ccn2a ZDB-PUB-141015-1
- cdc73 (cell division cycle 73, Paf1/RNA polymerase II complex component, homolog (S. cerevisiae)): (delayed) WT + MO2-cdc73 + MO4-tp53 ZDB-PUB-110316-17
- cemip2 (cell migration inducing hyaluronidase 2): (decreased process quality) cemip2<sk38/sk38> ZDB-PUB-110914-2
- ctr9 (CTR9 component of Paf1/RNA polymerase II complex): (delayed) WT + MO1-ctr9 ZDB-PUB-110316-17
- gata5 (GATA binding protein 5): (decreased occurrence) gata5<wcm8/wcm8> ZDB-PUB-200626-2
- paf1 (PAF1 homolog, Paf1/RNA polymerase II complex component): (delayed) WT + MO2-paf1 + MO4-tp53 ZDB-PUB-110316-17
- pdgfra (platelet-derived growth factor receptor, alpha polypeptide): (decreased process quality) pdgfra<b1059/b1059> ZDB-PUB-170119-4; (decreased process quality) pdgfra<b1059/+>; pdgfra<sk16/+> ZDB-PUB-170119-4; (decreased process quality) pdgfra<sk16/sk16> ZDB-PUB-170119-4; 3 more
- rtf1 (RTF1 homolog, Paf1/RNA polymerase II complex component): (arrested) WT + MO1-rtf1 ZDB-PUB-110316-17
- s1pr2 (sphingosine-1-phosphate receptor 2): (decreased occurrence) ha01Tg + MO1-s1pr2 ZDB-PUB-141015-1; (decreased occurrence) ha01Tg; ncv11Tg + MO1-s1pr2 ZDB-PUB-141015-1; (decreased occurrence) AB + MO1-s1pr2 ZDB-PUB-141015-1; 1 more
- snai1b (snail family zinc finger 1b): (process quality) AB + MO1-snai1b ZDB-PUB-140513-279; (delayed) AB + MO1-snai1b ZDB-PUB-140513-279
- yap1 (Yes1 associated transcriptional regulator): (decreased occurrence) AB + MO1-yap1 ZDB-PUB-141015-1; (decreased occurrence) ha01Tg + MO1-yap1 ZDB-PUB-141015-1; (decreased occurrence) ha01Tg; ncv11Tg + MO1-yap1 ZDB-PUB-141015-1

Phenotype: cardiac muscle progenitor cell migration to the midline involved in heart field formation
The orderly movement of a myocardial progenitor cell toward the midline to form the heart field. Cardiac muscle progenitor cells are non-terminally differentiated, mesoderm-derived cells that are committed to differentiate into myocardial cells of the heart.
Identifier: GO:0003261
Synonyms: myocardial progenitor cell midline convergence
Parent terms: is a cardioblast migration to the midline involved in heart field formation
